GO term: brush border membrane
Species: Mus musculus
Database: Gene Ontology annotations
Description: The portion of the plasma membrane surrounding the brush border.
Identifier: GO:0031526
Parent terms: is a cell projection membrane; part of brush border; part of apical plasma membrane
Aspect: cellular component
Evidence codes: IBA biological aspect of ancestor; IDA direct assay; IEA electronic annotation; IGI genetic interaction; ISO sequence orthology; ISS sequence or structural similarity

Genes annotated directly (43):
- Ace2 (angiotensin converting enzyme 2): located in, IDA PMID:19185582; IEA; ISO
- Aqp1 (aquaporin 1): located in, ISS; IEA; ISO
- Atp6v0a4 (ATPase, H+ transporting, lysosomal V0 subunit A4): is active in, IBA | located in, IEA; ISO
- B4galt1 (UDP-Gal:betaGlcNAc beta 1,4- galactosyltransferase, polypeptide 1): located in, IEA; ISO
- Ca4 (carbonic anhydrase 4): located in, IEA; ISO
- Cd36 (CD36 molecule): located in, IDA PMID:21610069; ISO
- Cdhr2 (cadherin-related family member 2): located in, ISS; IEA; ISO
- Cltrn (collectrin, amino acid transport regulator): located in, IDA (part of renal proximal tubule) PMID:17167413
- Cybrd1 (cytochrome b reductase 1): is active in, IBA | located in, IDA PMID:11230685; IEA; ISO
- Drd5 (dopamine receptor D5): located in, IDA (part of renal proximal tubule) PMID:15598876; ISO
- Gna12 (guanine nucleotide binding protein, alpha 12): is active in, IBA | located in, ISO; IEA
- Gna13 (guanine nucleotide binding protein, alpha 13): is active in, IBA | located in, ISO
- Itln1 (intelectin 1 (galactofuranose binding)): located in, IDA PMID:16866365
- Lima1 (LIM domain and actin binding 1): located in, IDA PMID:29880681
- Lrp2 (low density lipoprotein receptor-related protein 2): located in, IDA (part of brush border epithelial cell; part of proximal straight tubule of outer stripe of outer medulla) PMID:10662735; ISS; ISO; IEA
- Muc17 (mucin 17, cell surface associated): located in, IDA (part of jejunum) PMID:17990980
- Nherf1 (NHERF family PDZ scaffold protein 1): located in, IDA (part of renal cortex) PMID:15591354; IDA (part of intestine) PMID:15591354
- Pdzk1 (PDZ domain containing 1): located in, IDA PMID:15523054; IDA PMID:16141316
- Plb1 (phospholipase B1): is active in, IBA | located in, ISO; IEA
- Pld2 (phospholipase D2): located in, IDA (part of renal proximal tubule) PMID:15598876
- Slc11a2 (solute carrier family 11 (proton-coupled divalent metal ion transporters), member 2): located in, IGI with Bmp6 (part of duodenum) PMID:19252488
- Slc17a3 (solute carrier family 17 (sodium phosphate), member 3): located in, ISS
- Slc17a4 (solute carrier family 17 (sodium phosphate), member 4): located in, IEA; ISO
- Slc20a2 (solute carrier family 20, member 2): located in, ISS; ISO; IEA
- Slc22a12 (solute carrier family 22 (organic anion/cation transporter), member 12): located in, IDA (part of renal proximal tubule) PMID:14747372; IDA PMID:14747372
- Slc22a5 (solute carrier family 22 (organic cation transporter), member 5): located in, IDA PMID:15523054; ISO
- Slc26a4 (solute carrier family 26, member 4): located in, IDA PMID:11459928
- Slc26a6 (solute carrier family 26, member 6): located in, IDA PMID:11842009; IDA PMID:16141316; IDA PMID:16532010; IDA PMID:11459928; 1 more
- Slc27a4 (solute carrier family 27 (fatty acid transporter), member 4): located in, IDA (part of extraembryonic visceral endoderm) PMID:14512415
- Slc28a1 (solute carrier family 28 (sodium-coupled nucleoside transporter), member 1): located in, IDA (part of enterocyte; part of brush border cell of the proximal tubule) PMID:22492015
- Slc28a2 (solute carrier family 28 (sodium-coupled nucleoside transporter), member 2): located in, IDA (part of enterocyte; part of brush border cell of the proximal tubule) PMID:22492015
- Slc28a3 (solute carrier family 28 (sodium-coupled nucleoside transporter), member 3): located in, IDA (part of enterocyte; part of brush border cell of the proximal tubule) PMID:22492015
- Slc34a3 (solute carrier family 34 (sodium phosphate), member 3): located in, IDA PMID:12690469; ISO
- Slc3a1 (solute carrier family 3, member 1): is active in, IBA | located in, IDA PMID:12167606; IEA; ISO
- Slc5a8 (solute carrier family 5 (iodide transporter), member 8): located in, ISO PMID:15322102
- Slc6a18 (solute carrier family 6 (neurotransmitter transporter), member 18): located in, IDA (part of metanephros) PMID:17167413
- Slc6a19 (solute carrier family 6 (neurotransmitter transporter), member 19): is active in, IBA | located in, IDA (part of renal proximal tubule) PMID:17167413; IDA PMID:19185582; IEA; ISO
- Slc6a20b (solute carrier family 6 (neurotransmitter transporter), member 20B): located in, IDA (part of metanephros) PMID:17167413
- Slc75a1 (solute carrier family 75 member 1): is active in, IBA | located in, IDA PMID:18638446
- Slc7a11 (solute carrier family 7 (cationic amino acid transporter, y+ system), member 11): located in, IDA PMID:16399997
- Slc7a9 (solute carrier family 7 (cationic amino acid transporter, y+ system), member 9): located in, IDA PMID:12167606; IEA; ISO
- Slc9a3 (solute carrier family 9 (sodium/hydrogen exchanger), member 3): is active in, IBA | located in, IDA PMID:16141316; ISO
- Trpm6 (transient receptor potential cation channel, subfamily M, member 6): located in, IDA PMID:14576148

Genes annotated directly: located in, ISO; IEA (9):
- Slc46a1 (solute carrier family 46, member 1)
- Hsp90aa1 (heat shock protein 90, alpha (cytosolic), class A member 1)
- Mttp (microsomal triglyceride transfer protein)
- Slc26a3 (solute carrier family 26, member 3)
- Kcnk1 (potassium channel, subfamily K, member 1)
- Amn (amnionless)
- Slc5a6 (solute carrier family 5 (sodium-dependent vitamin transporter), member 6)
- Slc19a1 (solute carrier family 19 (folate transporter), member 1)
- Folr1 (folate receptor alpha)

Genes annotated directly: located in, ISO (28):
Slc2a2 Slc5a1 Abcc2 Pik3cb Slc34a1 Hsp90ab1 Pcmt1 Ace Slc34a2 Slc6a14 Sis Slc5a2 Pex19 Prkcb Enpep Abcg3 Atp8b1 Slc60a2c Aqp7 Anpep Npc1l1 Atp7a Pemt Slco1a5 Ptger3
Slc22a21 Rapgef3 Pth1r

Genes annotated directly: located in, ISS; ISO (5):
- Abcg2 (ATP binding cassette subfamily G member 2 (Junior blood group))
- Aqp8 (aquaporin 8)
- Cdhr5 (cadherin-related family member 5)
- Cubn (cubilin)
- Shank2 (SH3 and multiple ankyrin repeat domains 2)
